# Schaaf-Yang syndrome

Organism: Xenopus tropicalis
Source: Alliance of Genome Resources disease annotations
Evidence codes: IEA electronic annotation

A syndrome characterized by delayed psychomotor development, impaired intellectual development, hypotonia, and behavioral abnormalities that has material basis in heterozygous mutation in the maternally imprinted gene MAGEL2 on chromosome 15q11.2.

Associated genes (2):
- nsmce3 (NSE3 homolog, SMC5-SMC6 complex component): implicated via orthology, IEA based on MAGEL2 (Hsa)
- cyfip1 (cytoplasmic FMR1 interacting protein 1): marker via orthology, IEA based on CYFIP1 (Hsa)

Identifier: DOID:0111715
Synonyms: Chitayat-Hall syndrome; distal arthrogryposis with hypopituitarism, mental retardation, and facial anomalies; MAGEL2-related condition; MAGEL2-related Prader-Willi-like syndrome; MAGEL2-related PWLS; Prader-Willi-like syndrome
Parent terms: is a distal arthrogryposis; is a intellectual disability; is a Prader-Willi syndrome; is a Craniofacial Abnormalities; is a hypopituitarism
